# eukaryotic 43S preinitiation complex

Organism: Candida dubliniensis CD36
Source: Gene Ontology annotations
Aspect: cellular component
Evidence codes: IEA electronic annotation

A protein complex composed of the 40S ribosomal subunit plus eIF1, eIF1A, eIF3, eIF5, and eIF2-GTP-bound methionyl-initiator methionine tRNA.

Genes annotated directly: part of, IEA (9):
ARC1, CD36_19020, CD36_52430, CD36_87330, NIP1, PRT1, RPG1A, TIF34, TIF35

Identifier: GO:0016282
Synonyms: eukaryotic 43S pre-initiation complex
Parent terms: is a cytosolic translation preinitiation complex
